# abnormal wound healing

Organism: Drosophila melanogaster
Source: FlyBase phenotype annotations (phenotypic class, or the anatomical structure affected)
Aspect: phenotypic class

Phenotype that is any abnormality in wound healing (GO:0042060). 'wound healing' is defined as: 'The series of events that restore integrity to a damaged tissue, following an injury.'

Genes whose perturbation gives this phenotype (49):
- Piezo (piezo): Piezo<KO> (larval stage, recessive) PMID:41325493
- holn1 (hole-in-one): holn1<c07150> (embryonic stage, recessive) PMID:22140578; holn1<LL07287> (embryonic stage, recessive) PMID:22140578
- hep (hemipterous): hep<r75> PMID:15766749
- Atg16 (Autophagy-related 16): Atg16<MI00187> (adult stage) PMID:37248218
- Src42A (Src oncogene at 42A): Src42A<E1> (embryonic stage) PMID:33296680
- atl (atlastin): atl<2> (dominant, larval stage) PMID:27605706
- mys (myospheroid): mys<1> (larval stage, recessive, somatic clone) PMID:41325493; mys<ts1> (larval stage) PMID:41325493
- Rubicon (rubicon): Rubicon<f04462> (adult stage) PMID:37248218; Rubicon<fs1> (adult stage) PMID:37248218
- axed (axundead): axed<Ex07> (adult stage, somatic clone) PMID:28683272; axed<2094> (adult stage) PMID:28683272; axed<Ex96> (adult stage, somatic clone) PMID:28683272; 6 more
- Jra (Jun-related antigen): Jra<IA109> (larval stage) PMID:41325467
- pcm (pacman): pcm<3> PMID:18547166; pcm<5> PMID:18547166
- spen (split ends): spen<GE10359> PMID:18833296
- chic (chickadee): chic<01320> (larval stage) PMID:22976306
- grh (grainy head): grh<IM> (embryonic stage 17, recessive) PMID:21187384; grh<IM> PMID:15831751
- AnxB11 (Annexin B11): AnxB11<KO> (embryonic stage) PMID:38874345
- Eb1 (Eb1): Eb1<2> (embryonic stage) PMID:23038780
- wg (wingless): wg<1> PMID:26840050
- hiw (highwire): hiw<ΔN> (adult stage) PMID:28683272
- Swip-1 (Swiprosin-1): Swip-1<Δ1> (P-stage) PMID:35524157
- Myc (Myc): Myc<wg.Wnt6.BRV-B> PMID:26840050
- PPO1 (Prophenoloxidase 1): PPO1<Bc> (wandering third instar larval stage) PMID:25543001; PPO1<Bc> (larval stage) PMID:17509683; PPO1<Bc> PMID:22227521; 1 more
- Rab10 (Rab10): Rab10<CRISPR> (larval stage) PMID:41325493
- spas (spastin): spas<5.75> (dominant, larval stage) PMID:27605706
- Atg8a (Autophagy-related 8a): Atg8a<G116X> (adult stage) PMID:37248218; Atg8a<d4> (adult stage) PMID:37248218
- RtcB (RtcB RNA ligase): RtcB<1-4B> (larval stage) PMID:41325493
- sqh (spaghetti squash): sqh<1> (recessive) PMID:21518790
- rl (rolled): rl<10a> PMID:22140578
- wnd (wallenda): wnd<3> (recessive, third instar larval stage) PMID:27268300
- wash (washout): wash<Δ185> (prepupal stage) PMID:27884932
- Atg5 (Autophagy-related 5): Atg5<5cc5> (adult stage) PMID:37248218
- zip (zipper): zip<1> (embryonic stage) PMID:23038780; zip<1> (dominant, larval stage) PMID:41325493
- Septin2 (Septin 2): Septin2<2> (embryonic stage) PMID:38728140
- Septin5 (Septin 5): Septin5<2> (embryonic stage) PMID:38728140
- Rtca (RNA 3'-terminal phosphate cyclase): Rtca<Δ> (larval stage, recessive) PMID:41325493
- lz (lozenge): lz<r15> PMID:15269788
- Hayan (hayan): Hayan<1> PMID:22227521
- Spn28Dc (Serpin 28Dc): Spn28Dc<Δ2> PMID:22227521
- drpr (draper): drpr<Δ5> (embryonic stage) PMID:33296680
- Sarm (Sterile alpha and Armadillo motif): Sarm<896> (adult stage, somatic clone) PMID:28683272
- Ddc (Dopa decarboxylase): Ddc<27> PMID:15831751
- ed (echinoid): ed<F72> (embryonic stage, germline clone) PMID:23038780
- Pdha (Pyruvate dehydrogenase E1 alpha subunit): Pdha1<G0334> (larval stage) PMID:32941799
- shg (shotgun): shg<k03401> (maternal effect, recessive) PMID:21518790
- Pez (Pez): Pez<CB-5380-3> (embryonic stage) PMID:33296680; Pez<2> (embryonic stage) PMID:33296680
- L2HGDH (L-2-hydroxyglutarate dehydrogenase): L2HGDH<14> (larval stage) PMID:32941799
- Mmp1 (Matrix metalloproteinase 1): Mmp1<Q112stop> (larval stage) PMID:18485344
- shi (shibire): shi<1> (embryonic stage, heat sensitive) PMID:26304727
- Crag (Calmodulin-binding protein related to a Rab3 GDP/GTP exchange protein): Crag<GG43> (larval stage) PMID:41325493
- Egfr (Epidermal growth factor receptor): Egfr<f4> PMID:23579691; Egfr<f2> PMID:23579691; Egfr<f1> PMID:23579691; 3 more

Identifier: FBcv:0000451
Synonyms: wound healing defective
Parent terms: is a abnormal stress response
